Transcription factor: MIG1 (transcription factor MIG1)
Organism: Saccharomyces cerevisiae
Source: TFLink, small-scale evidence

Targets (88):
- ADE4 (amidophosphoribosyltransferase): Identification by mass spectrometry,array technology/partial DNA sequence identification by hybridization [Yeastract]; PMID 20385592, 29611422, 24170807
- ALD3 (aldehyde dehydrogenase (NAD(+)) ALD3): Identification by mass spectrometry,array technology/partial DNA sequence identification by hybridization [Yeastract]; PMID 24170807, 29611422, 16880382
- ALD5 (aldehyde dehydrogenase (NAD(P)(+)) ALD5): Identification by mass spectrometry,array technology/partial DNA sequence identification by hybridization [Yeastract]; PMID 24170807, 20385592, 29611422, 16880382
- APC4 (anaphase promoting complex subunit 4): northern blot [Yeastract]; PMID 24170807, 15514051
- APC9 (anaphase promoting complex subunit 9): northern blot [Yeastract]; PMID 24170807, 15514051
- ARG1 (argininosuccinate synthase): Identification by mass spectrometry,array technology/partial DNA sequence identification by hybridization [Yeastract]; PMID 24170807, 16269670, 29611422, 16880382
- ARI1 (carbonyl reductase (NADPH-dependent) ARI1): Identification by mass spectrometry,array technology/partial DNA sequence identification by hybridization [Yeastract]; PMID 16269670, 20385592, 29611422, 24170807
- ARO10 (phenylpyruvate decarboxylase ARO10): Identification by mass spectrometry,quantitative reverse transcription pcr [Yeastract]; PMID 24170807, 29611422, 27770224
- ARO9 (aromatic-amino-acid:2-oxoglutarate transaminase): Identification by mass spectrometry,quantitative reverse transcription pcr [Yeastract]; PMID 24170807, 29611422, 27770224
- BAT2 (branched-chain-amino-acid transaminase BAT2): Identification by mass spectrometry,array technology/partial DNA sequence identification by hybridization [Yeastract]; PMID 20385592, 29611422, 24170807
- CAT8 (DNA-binding transcription factor CAT8): array technology/partial DNA sequence identification by hybridization,quantitative reverse transcription pcr,tag visualisation by enzyme assay [Yeastract]; PMID 8710504, 19164565, 19087243, 27770224, 24170807, 10628872 and 3 more
- CBF1 (Cbf1p): Identification by mass spectrometry,array technology/partial DNA sequence identification by hybridization [Yeastract]; PMID 20385592, 29611422, 24170807
- COQ5 (2-hexaprenyl-6-methoxy-1,4-benzoquinone methyltransferase): northern blot,tag visualisation by enzyme assay [Yeastract]; PMID 12393187, 24170807
- COX23 (Cox23p): Identification by mass spectrometry,array technology/partial DNA sequence identification by hybridization [Yeastract]; PMID 24170807, 29611422, 16880382
- CPR6 (peptidylprolyl isomerase CPR6): Identification by mass spectrometry,array technology/partial DNA sequence identification by hybridization [Yeastract]; PMID 20385592, 29611422, 24170807
- CSR2 (Csr2p): array technology/partial DNA sequence identification by hybridization,tag visualisation by enzyme assay [Yeastract]; PMID 28468835, 24170807, 19087243
- CYT1 (ubiquinol--cytochrome-c reductase catalytic subunit CYT1): Identification by mass spectrometry,array technology/partial DNA sequence identification by hybridization,northern blot [Yeastract]; PMID 15073302, 20385592, 29611422, 24170807
- DCS2 (5'-(N(7)-methyl 5'-triphosphoguanosine)-(mRNA) diphosphatase): Identification by mass spectrometry,array technology/partial DNA sequence identification by hybridization [Yeastract]; PMID 24170807, 29611422, 16880382
- DOG2 (2-deoxyglucose-6-phosphatase): array technology/partial DNA sequence identification by hybridization,tag visualisation by enzyme assay [Yeastract]; PMID 10960096, 24170807, 19087243
- ENA1 (Na(+)/Li(+)-exporting P-type ATPase ENA1): tag visualisation by enzyme assay [Yeastract]; PMID 24170807, 17023428, 9383192, 9858577
- ERG24 (delta(14)-sterol reductase): Identification by mass spectrometry,array technology/partial DNA sequence identification by hybridization [Yeastract]; PMID 20385592, 29611422, 24170807
- ERG28 (Erg28p): Identification by mass spectrometry,array technology/partial DNA sequence identification by hybridization [Yeastract]; PMID 20385592, 29611422, 24170807
- FBP1 (fructose 1,6-bisphosphate 1-phosphatase): enzymatic study,footprinting,tag visualisation by enzyme assay [Yeastract]; PMID 8114729, 8756637, 24170807, 11563983
- FES1 (Hsp70 nucleotide exchange factor FES1): Identification by mass spectrometry,array technology/partial DNA sequence identification by hybridization [Yeastract]; PMID 20385592, 29611422, 24170807
- FLO1 (flocculin FLO1): quantitative reverse transcription pcr [Yeastract]; PMID 30210459, 24170807
- FLO5 (flocculin FLO5): quantitative reverse transcription pcr [Yeastract]; PMID 30210459, 24170807
- FLO9 (flocculin FLO9): quantitative reverse transcription pcr [Yeastract]; PMID 30210459, 24170807
- FPS1 (Fps1p): array technology/partial DNA sequence identification by hybridization,electrophoretic mobility shift assay [Yeastract]; PMID 8114729, 20385592, 24170807
- FUS1 (Fus1p): array technology/partial DNA sequence identification by hybridization,tag visualisation [Yeastract]; PMID 24170807, 22904036, 16880382
- GAD1 (glutamate decarboxylase GAD1): Identification by mass spectrometry,array technology/partial DNA sequence identification by hybridization [Yeastract]; PMID 24170807, 29611422, 16880382
- GAL1 (galactokinase): chromatin immunoprecipitation assay,electrophoretic mobility shift assay,enzymatic study,footprinting,northern blot [Yeastract]; PMID 9973625, 21323640, 11281938, 1915298, 8756637, 24170807 and 1 more
- GAL10 (bifunctional UDP-glucose 4-epimerase/aldose 1-epimerase): northern blot [Yeastract]; PMID 11281938, 24170807
- GAL2 (galactose permease GAL2): array technology/partial DNA sequence identification by hybridization,northern blot [Yeastract]; PMID 1915298, 20385592, 24170807
- GAL3 (transcriptional regulator GAL3): electrophoretic mobility shift assay [Yeastract]; PMID 8114729, 24170807
- GAL4 (galactose-responsive transcription factor GAL4): array technology/partial DNA sequence identification by hybridization,electrophoretic mobility shift assay,footprinting [Yeastract]; PMID 9973625, 20385592, 1915298, 19087243, 24170807, 16269670 and 1 more
- GGC1 (Ggc1p): Identification by mass spectrometry,array technology/partial DNA sequence identification by hybridization [Yeastract]; PMID 20385592, 29611422, 24170807
- GPM2 (phosphoglycerate mutase family protein GPM2): Identification by mass spectrometry,array technology/partial DNA sequence identification by hybridization [Yeastract]; PMID 24170807, 29611422, 16880382
- GRE3 (trifunctional aldehyde reductase/xylose reductase/glucose 1-dehydrogenase (NADP(+))): Identification by mass spectrometry,array technology/partial DNA sequence identification by hybridization [Yeastract]; PMID 24170807, 20385592, 29611422, 16880382
- GSY1 (glycogen (starch) synthase GSY1): reverse transcription pcr,tag visualisation by enzyme assay [Yeastract]; PMID 26466562, 12697770, 24170807
- GSY2 (glycogen (starch) synthase GSY2): tag visualisation by enzyme assay [Yeastract]; PMID 15221454, 24170807
- GUT1 (glycerol kinase): array technology/partial DNA sequence identification by hybridization,tag visualisation by enzyme assay [Yeastract]; PMID 24170807, 20385592, 10536147, 19087243
- HAP4 (transcription factor HAP4): electrophoretic mobility shift assay [Yeastract]; PMID 8114729, 24170807
- HSP12 (lipid-binding protein HSP12): Identification by mass spectrometry,array technology/partial DNA sequence identification by hybridization,fluorescence-activated cell sorting [Yeastract]; PMID 26446933, 24170807, 29611422, 16880382
- HSP26 (chaperone protein HSP26): Identification by mass spectrometry,array technology/partial DNA sequence identification by hybridization [Yeastract]; PMID 24170807, 29611422, 16880382
- HSP31 (glutathione-independent methylglyoxalase): Identification by mass spectrometry,array technology/partial DNA sequence identification by hybridization [Yeastract]; PMID 24170807, 29611422, 16880382
- HSP42 (heat shock protein HSP42): Identification by mass spectrometry,array technology/partial DNA sequence identification by hybridization [Yeastract]; PMID 24170807, 20385592, 29611422, 16880382
- HXK1 (hexokinase 1): Identification by mass spectrometry,array technology/partial DNA sequence identification by hybridization [Yeastract]; PMID 29611422, 16878332, 24170807, 19087243
- HXK2 (hexokinase 2): array technology/partial DNA sequence identification by hybridization,electrophoretic mobility shift assay [Yeastract]; PMID 24170807, 20385592, 11162492
- HXT1 (hexose transporter HXT1): Identification by mass spectrometry [Yeastract]; PMID 29611422, 24170807
- HXT2 (hexose transporter HXT2): array technology/partial DNA sequence identification by hybridization,chromatin immunoprecipitation assay,enzymatic study,tag visualisation by enzyme assay [Yeastract]; PMID 28961268, 7862149, 14871952, 16878332, 20385592, 8756637 and 2 more
- HXT3 (hexose transporter HXT3): Identification by mass spectrometry,array technology/partial DNA sequence identification by hybridization,tag visualisation by enzyme assay [Yeastract]; PMID 7862149, 20385592, 29611422, 24170807
- HXT4 (hexose transporter HXT4): array technology/partial DNA sequence identification by hybridization,tag visualisation by enzyme assay [Yeastract]; PMID 24170807, 7862149, 8816466, 19087243
- HXT5 (hexose transporter HXT5): Identification by mass spectrometry,array technology/partial DNA sequence identification by hybridization [Yeastract]; PMID 24170807, 20385592, 29611422, 16880382
- IMA2 (oligo-1,6-glucosidase IMA2): Identification by mass spectrometry,array technology/partial DNA sequence identification by hybridization,chromatin immunoprecipitation array [Yeastract]; PMID 24170807, 15343339, 29611422, 16880382
- JEN1 (monocarboxylate/H+ symporter): inferred by curator [Yeastract]; PMID 11810259, 24170807
- KRE6 (beta-glucan synthesis-associated protein KRE6): Identification by mass spectrometry,array technology/partial DNA sequence identification by hybridization [Yeastract]; PMID 20385592, 29611422, 24170807
- MAL12 (alpha-glucosidase MAL12): array technology/partial DNA sequence identification by hybridization,northern blot [Yeastract]; PMID 16269670, 8529272, 24170807
- MDJ1 (Mdj1p): Identification by mass spectrometry,array technology/partial DNA sequence identification by hybridization [Yeastract]; PMID 20385592, 29611422, 24170807
- MET6 (5-methyltetrahydropteroyltriglutamate-homocysteine S-methyltransferase): Identification by mass spectrometry,array technology/partial DNA sequence identification by hybridization [Yeastract]; PMID 20385592, 29611422, 24170807
- MIG1 (transcription factor MIG1): array technology/partial DNA sequence identification by hybridization,electrophoretic mobility shift assay,tag visualisation by enzyme assay [Yeastract]; PMID 14871952, 20385592, 16880382, 24170807, 16269670, 8114729
- MRK1 (putative serine/threonine protein kinase MRK1): array technology/partial DNA sequence identification by hybridization,tag visualisation by enzyme assay [Yeastract]; PMID 14871952, 24170807, 19087243
- MRP8 (Mrp8p): Identification by mass spectrometry,array technology/partial DNA sequence identification by hybridization [Yeastract]; PMID 20385592, 29611422, 24170807
- MSC1 (double-strand break repair enhancer MSC1): Identification by mass spectrometry,array technology/partial DNA sequence identification by hybridization [Yeastract]; PMID 24170807, 29611422, 16880382
- NDE1 (NADH-ubiquinone reductase (H(+)-translocating) NDE1): Identification by mass spectrometry,array technology/partial DNA sequence identification by hybridization [Yeastract]; PMID 20385592, 29611422, 24170807
- NQM1 (sedoheptulose-7-phosphate:D-glyceraldehyde-3-phosphate transaldolase NQM1): Identification by mass spectrometry,array technology/partial DNA sequence identification by hybridization [Yeastract]; PMID 24170807, 29611422, 16880382
- NTH1 (alpha,alpha-trehalase NTH1): Identification by mass spectrometry,array technology/partial DNA sequence identification by hybridization [Yeastract]; PMID 24170807, 29611422, 16880382
- NYV1 (Nyv1p): reverse transcription pcr [Yeastract]; PMID 25017437, 24170807
- OM45 (Om45p): Identification by mass spectrometry,array technology/partial DNA sequence identification by hybridization [Yeastract]; PMID 24170807, 29611422, 16880382
- PCM1 (phosphoacetylglucosamine mutase PCM1): Identification by mass spectrometry,chromatin immunoprecipitation array [Yeastract]; PMID 12399584, 29611422, 24170807
- PDC1 (indolepyruvate decarboxylase 1): footprinting [Yeastract]; PMID 8114729, 24170807
- PDR15 (ATP-binding cassette multidrug transporter PDR15): Identification by mass spectrometry,array technology/partial DNA sequence identification by hybridization [Yeastract]; PMID 29611422, 24170807, 19087243
- PHM7 (Phm7p): Identification by mass spectrometry,array technology/partial DNA sequence identification by hybridization [Yeastract]; PMID 24170807, 29611422, 16880382
- PHO3 (acid phosphatase PHO3): Identification by mass spectrometry,array technology/partial DNA sequence identification by hybridization [Yeastract]; PMID 24170807, 29611422, 16880382, 19087243
- PNC1 (nicotinamidase): Identification by mass spectrometry,array technology/partial DNA sequence identification by hybridization [Yeastract]; PMID 20385592, 29611422, 24170807
- PRB1 (proteinase B): northern blot [Yeastract]; PMID 9045801, 24170807
- SNF3 (glucose sensor): array technology/partial DNA sequence identification by hybridization,tag visualisation by enzyme assay [Yeastract]; PMID 7862149, 14871952, 20385592, 19087243, 24170807
- SOL4 (6-phosphogluconolactonase SOL4): Identification by mass spectrometry,array technology/partial DNA sequence identification by hybridization [Yeastract]; PMID 24170807, 29611422, 16880382
- SSE2 (adenyl-nucleotide exchange factor SSE2): Identification by mass spectrometry,array technology/partial DNA sequence identification by hybridization [Yeastract]; PMID 24170807, 29611422, 16880382
- SUC2 (beta-fructofuranosidase SUC2): Identification by mass spectrometry,array technology/partial DNA sequence identification by hybridization,chromatin immunoprecipitation assay,electrophoretic mobility shift assay,enzymatic study,northern blot,tag visualisation by enzyme assay [Yeastract]; PMID 16878332, 15514051, 1437546, 11281938, 29611422, 26865637 and 10 more
- TDH1 (glyceraldehyde-3-phosphate dehydrogenase (phosphorylating) TDH1): Identification by mass spectrometry,array technology/partial DNA sequence identification by hybridization [Yeastract]; PMID 24170807, 20385592, 29611422, 16880382
- TFS1 (Tfs1p): Identification by mass spectrometry,array technology/partial DNA sequence identification by hybridization [Yeastract]; PMID 24170807, 29611422, 16880382
- THI6 (bifunctional hydroxyethylthiazole kinase/thiamine-phosphate diphosphorylase): Identification by mass spectrometry,chromatin immunoprecipitation array [Yeastract]; PMID 29611422, 24170807, 16709784
- TMA10 (Tma10p): Identification by mass spectrometry,array technology/partial DNA sequence identification by hybridization [Yeastract]; PMID 29611422, 24170807, 19087243
- TPK1 (cAMP-dependent protein kinase catalytic subunit TPK1): chromatin immunoprecipitation assay,quantitative reverse transcription pcr,tag visualisation by enzyme assay [Yeastract]; PMID 28812308, 24170807
- TPK2 (cAMP-dependent protein kinase catalytic subunit TPK2): array technology/partial DNA sequence identification by hybridization,quantitative reverse transcription pcr [Yeastract]; PMID 24170807, 20385592, 28812308, 16880382
- TPK3 (cAMP-dependent protein kinase catalytic subunit TPK3): quantitative reverse transcription pcr,tag visualisation by enzyme assay [Yeastract]; PMID 28812308, 24170807
- YGP1 (Ygp1p): Identification by mass spectrometry,array technology/partial DNA sequence identification by hybridization [Yeastract]; PMID 24170807, 20385592, 29611422, 16880382
- YJR096W (aldo-keto reductase superfamily protein): Identification by mass spectrometry,array technology/partial DNA sequence identification by hybridization [Yeastract]; PMID 24170807, 29611422, 16880382
